# inviable (part 4 of 7)

Organism: Candida albicans SC5314
Source: Candida Genome Database phenotype annotations
Aspect: observable

The inability to grow under standard growth conditions. For S. cerevisiae, this means that visible colonies are not formed from single cells on complete glucose medium (YPD) plates at 30 deg C under normal atmospheric conditions.

Genes whose perturbation gives this phenotype, continued:
- GND1: null, haploid, large-scale survey, synthetic complete medium (SDC), 30 deg PMID:30377286
- CAALFM_CR01420WA: null, haploid, large-scale survey, synthetic complete medium (SDC), 30 deg PMID:30377286
- NUS1: null, haploid, large-scale survey, synthetic complete medium (SDC), 30 deg PMID:30377286
- CAALFM_C301850WA: null, haploid, large-scale survey, synthetic complete medium (SDC), 30 deg PMID:30377286
- RFC5: null, haploid, large-scale survey, synthetic complete medium (SDC), 30 deg PMID:30377286
- MDM12: null, haploid, large-scale survey, synthetic complete medium (SDC), 30 deg PMID:30377286
- MIF2: null, haploid, large-scale survey, synthetic complete medium (SDC), 30 deg PMID:30377286; repressible, heterozygous diploid, classical genetics PMID:15272074
- MCM6: null, haploid, large-scale survey, synthetic complete medium (SDC), 30 deg PMID:30377286
- CAALFM_C503850WA: null, haploid, large-scale survey, synthetic complete medium (SDC), 30 deg PMID:30377286
- CWH8: null, haploid, large-scale survey, synthetic complete medium (SDC), 30 deg PMID:30377286
- CAALFM_C201530CA: null, haploid, large-scale survey, synthetic complete medium (SDC), 30 deg PMID:30377286
- RAD53: null, haploid, large-scale survey, synthetic complete medium (SDC), 30 deg PMID:30377286
- PUP3 (proteasome core particle subunit beta 3): repressible, homozygous diploid, large-scale survey, under repressive conditions PMID:34764269; null, haploid, large-scale survey, synthetic complete medium (SDC), 30 deg PMID:30377286
- RPL7: null, haploid, large-scale survey, synthetic complete medium (SDC), 30 deg PMID:30377286
- SNP3: null, haploid, large-scale survey, synthetic complete medium (SDC), 30 deg PMID:30377286
- NMT1: null, haploid, large-scale survey, synthetic complete medium (SDC), 30 deg PMID:30377286; repressible, heterozygous diploid, large-scale survey, one allele is deleted and the other is placed under repressible Tet promoter PMID:14507372; repressible, heterozygous diploid, classical genetics PMID:16607011; 2 more
- NOG2: null, haploid, large-scale survey, synthetic complete medium (SDC), 30 deg PMID:30377286
- CUP5: null, haploid, large-scale survey, synthetic complete medium (SDC), 30 deg PMID:30377286
- PGK1 (phosphoglycerate kinase): null, haploid, large-scale survey, synthetic complete medium (SDC), 30 deg PMID:30377286
- RAD3: null, haploid, large-scale survey, synthetic complete medium (SDC), 30 deg PMID:30377286
- TIF6: null, haploid, large-scale survey, synthetic complete medium (SDC), 30 deg PMID:30377286
- ORC6: null, haploid, large-scale survey, synthetic complete medium (SDC), 30 deg PMID:30377286
- MIS11: null, haploid, large-scale survey, synthetic complete medium (SDC), 30 deg PMID:30377286
- MST1: null, haploid, large-scale survey, synthetic complete medium (SDC), 30 deg PMID:30377286
- GSP1: null, homozygous diploid, classical genetics, homozygous null mutant strain could not be recovered, suggesting that the gene is essential under th PMID:10854789; repressible, heterozygous diploid, large-scale survey, one allele is deleted and the other is placed under repressible Tet promoter PMID:14507372; null, haploid, large-scale survey, synthetic complete medium (SDC), 30 deg PMID:30377286
- HTS1: null, haploid, large-scale survey, synthetic complete medium (SDC), 30 deg PMID:30377286; repressible, homozygous diploid, large-scale survey, under repressive conditions PMID:34764269
- RPS22B: null, haploid, large-scale survey, synthetic complete medium (SDC), 30 deg PMID:30377286
- RPL13: null, haploid, large-scale survey, synthetic complete medium (SDC), 30 deg PMID:30377286; repressible, homozygous diploid, large-scale survey, under repressive conditions PMID:34764269
- CAK1: null, haploid, large-scale survey, synthetic complete medium (SDC), 30 deg PMID:30377286
- ARC40: null, haploid, large-scale survey, synthetic complete medium (SDC), 30 deg PMID:30377286
- CAALFM_C701210CA: null, haploid, large-scale survey, synthetic complete medium (SDC), 30 deg PMID:30377286
- MSI3: repressible, heterozygous diploid, classical genetics, repressive conditions, doxycycline PMID:22713118; null, haploid, large-scale survey, synthetic complete medium (SDC), 30 deg PMID:30377286; repressible, homozygous diploid, large-scale survey, under repressive conditions PMID:34764269
- SPC3: repressible, heterozygous diploid, classical genetics PMID:15300682; null, homozygous diploid, classical genetics, homozygous null mutant strain could not be recovered, suggesting that the gene is essential under th PMID:15300682; null, haploid, large-scale survey, synthetic complete medium (SDC), 30 deg PMID:30377286
- PMR1: null, haploid, large-scale survey, synthetic complete medium (SDC), 30 deg PMID:30377286
- OPI3: null, haploid, large-scale survey, synthetic complete medium (SDC), 30 deg PMID:30377286
- MET7: null, haploid, large-scale survey, synthetic complete medium (SDC), 30 deg PMID:30377286
- ADR1: null, homozygous diploid, systematic mutation set, homozygous null mutant strain could not be recovered, suggesting that the gene is essential under th PMID:15964282
- CAALFM_C403150WA: null, haploid, large-scale survey, synthetic complete medium (SDC), 30 deg PMID:30377286
- TAF19: null, haploid, large-scale survey, synthetic complete medium (SDC), 30 deg PMID:30377286
- NOP14: null, haploid, large-scale survey, synthetic complete medium (SDC), 30 deg PMID:30377286
- SEC15 (Rab GTPase-binding exocyst subunit): null, haploid, large-scale survey, synthetic complete medium (SDC), 30 deg PMID:30377286
- CAALFM_C300310CA (SUMO-targeted ubiquitin ligase complex subunit): null, haploid, large-scale survey, synthetic complete medium (SDC), 30 deg PMID:30377286
- KAR3 (Kar3p): null, haploid, large-scale survey, synthetic complete medium (SDC), 30 deg PMID:30377286
- RPN11: null, haploid, large-scale survey, synthetic complete medium (SDC), 30 deg PMID:30377286
- ESS1: null, homozygous diploid, classical genetics, homozygous null mutant strain could not be recovered, suggesting that the gene is essential under th PMID:11805043; null, haploid, large-scale survey, synthetic complete medium (SDC), 30 deg PMID:30377286
- RPP0: null, haploid, large-scale survey, synthetic complete medium (SDC), 30 deg PMID:30377286
- ABC1: null, haploid, large-scale survey, synthetic complete medium (SDC), 30 deg PMID:30377286
- CAALFM_C600770CA: null, haploid, large-scale survey, synthetic complete medium (SDC), 30 deg PMID:30377286
- SEC8: null, haploid, large-scale survey, synthetic complete medium (SDC), 30 deg PMID:30377286
- MGM1: null, haploid, large-scale survey, synthetic complete medium (SDC), 30 deg PMID:30377286
- RPL30: repressible, homozygous diploid, large-scale survey, under repressive conditions PMID:34764269; null, haploid, large-scale survey, synthetic complete medium (SDC), 30 deg PMID:30377286
- CAALFM_C104040CA: null, haploid, large-scale survey, synthetic complete medium (SDC), 30 deg PMID:30377286
- FZO1: null, haploid, large-scale survey, synthetic complete medium (SDC), 30 deg PMID:30377286
- SMC2: null, haploid, large-scale survey, synthetic complete medium (SDC), 30 deg PMID:30377286
- CAALFM_C602230WA: null, haploid, large-scale survey, synthetic complete medium (SDC), 30 deg PMID:30377286
- RCL1: null, homozygous diploid, classical genetics, homozygous null mutant strain could not be recovered, suggesting that the gene is essential under th PMID:16607011; repressible, heterozygous diploid, classical genetics PMID:16607011; null, haploid, large-scale survey, synthetic complete medium (SDC), 30 deg PMID:30377286
- CAALFM_C203000CA: null, haploid, large-scale survey, synthetic complete medium (SDC), 30 deg PMID:30377286
- CAALFM_CR05330WA: null, haploid, large-scale survey, synthetic complete medium (SDC), 30 deg PMID:30377286
- FRS1: null, haploid, large-scale survey, synthetic complete medium (SDC), 30 deg PMID:30377286
- PRS: null, haploid, large-scale survey, synthetic complete medium (SDC), 30 deg PMID:30377286
- TRA1: null, haploid, large-scale survey, synthetic complete medium (SDC), 30 deg PMID:30377286
- CAALFM_C202660WA: null, haploid, large-scale survey, synthetic complete medium (SDC), 30 deg PMID:30377286
- GEA2: null, haploid, large-scale survey, synthetic complete medium (SDC), 30 deg PMID:30377286
- POP2: null, haploid, large-scale survey, synthetic complete medium (SDC), 30 deg PMID:30377286
- CAALFM_C204330CA: null, haploid, large-scale survey, synthetic complete medium (SDC), 30 deg PMID:30377286
- CAALFM_CR00570WA: null, haploid, large-scale survey, synthetic complete medium (SDC), 30 deg PMID:30377286
- PLC1: null, homozygous diploid, classical genetics, homozygous null mutant strain could not be recovered, suggesting that the gene is essential under th PMID:16207920; null, haploid, large-scale survey, synthetic complete medium (SDC), 30 deg PMID:30377286
- CAALFM_C603950CA (uncharacterized protein): null, haploid, large-scale survey, synthetic complete medium (SDC), 30 deg PMID:30377286
- EFB1: null, haploid, large-scale survey, synthetic complete medium (SDC), 30 deg PMID:30377286
- CAALFM_C203560CA: null, haploid, large-scale survey, synthetic complete medium (SDC), 30 deg PMID:30377286
- CAALFM_CR09590WA: null, haploid, large-scale survey, synthetic complete medium (SDC), 30 deg PMID:30377286
- CAALFM_C202870WA: null, haploid, large-scale survey, synthetic complete medium (SDC), 30 deg PMID:30377286
- KRP1: repressible, homozygous diploid, large-scale survey PMID:34764269; null, haploid, large-scale survey, synthetic complete medium (SDC), 30 deg PMID:30377286
- IML3: null, haploid, large-scale survey, synthetic complete medium (SDC), 30 deg PMID:30377286
- SAR1: null, haploid, large-scale survey, synthetic complete medium (SDC), 30 deg PMID:30377286
- TMA19: null, haploid, large-scale survey, synthetic complete medium (SDC), 30 deg PMID:30377286
- TAL1: null, haploid, large-scale survey, synthetic complete medium (SDC), 30 deg PMID:30377286
- CAALFM_CR08940WA (tRNA 1-methyladenosine methyltransferase subunit): null, haploid, large-scale survey, synthetic complete medium (SDC), 30 deg PMID:30377286
- C1_09040C_A: null, haploid, large-scale survey, synthetic complete medium (SDC), 30 deg PMID:30377286
- CAALFM_C106770WA (putative oxidoreductase): null, haploid, large-scale survey, synthetic complete medium (SDC), 30 deg PMID:30377286
- CAALFM_C200840WA: null, haploid, large-scale survey, synthetic complete medium (SDC), 30 deg PMID:30377286
- MED14 (Med14p): null, haploid, large-scale survey, synthetic complete medium (SDC), 30 deg PMID:30377286; repressible, homozygous diploid, systematic mutation set, repressing conditions (YPD+100 ug/ml tetracycline or 20 ug/m PMID:25375174
- CAALFM_C407170CA: null, haploid, large-scale survey, synthetic complete medium (SDC), 30 deg PMID:30377286
- BLP1: null, haploid, large-scale survey, synthetic complete medium (SDC), 30 deg PMID:30377286
- SPB4: null, haploid, large-scale survey, synthetic complete medium (SDC), 30 deg PMID:30377286
- CAALFM_CR03950WA: null, haploid, large-scale survey, synthetic complete medium (SDC), 30 deg PMID:30377286
- COX5: null, haploid, large-scale survey, synthetic complete medium (SDC), 30 deg PMID:30377286
- CAALFM_CR10430CA: null, haploid, large-scale survey, synthetic complete medium (SDC), 30 deg PMID:30377286
- CAALFM_CR09110CA: null, haploid, large-scale survey, synthetic complete medium (SDC), 30 deg PMID:30377286
- SNU13: repressible, heterozygous diploid, large-scale survey PMID:38980041; null, haploid, large-scale survey, synthetic complete medium (SDC), 30 deg PMID:30377286
- RPA190: null, haploid, large-scale survey, synthetic complete medium (SDC), 30 deg PMID:30377286
- TBF1: null, haploid, large-scale survey, synthetic complete medium (SDC), 30 deg PMID:30377286; repressible, heterozygous diploid, classical genetics, heterozygous null/tet-repressible strain is inviable in the presence of tetracycline PMID:18342603
- CAALFM_CR04110WA: null, haploid, large-scale survey, synthetic complete medium (SDC), 30 deg PMID:30377286
- MRP17 (mitochondrial 37S ribosomal protein bS6m): null, haploid, large-scale survey, synthetic complete medium (SDC), 30 deg PMID:30377286
- CAALFM_C112820CA: null, haploid, large-scale survey, synthetic complete medium (SDC), 30 deg PMID:30377286
- CDC39: null, haploid, large-scale survey, synthetic complete medium (SDC), 30 deg PMID:30377286
- POL2: null, haploid, large-scale survey, synthetic complete medium (SDC), 30 deg PMID:30377286
- RPP2B: null, haploid, large-scale survey, synthetic complete medium (SDC), 30 deg PMID:30377286
- UTP15 (snoRNA-binding rRNA-processing protein): null, haploid, large-scale survey, synthetic complete medium (SDC), 30 deg PMID:30377286
- PRP45: repressible, heterozygous diploid, large-scale survey PMID:38980041
- CAALFM_C303260WA: null, haploid, large-scale survey, synthetic complete medium (SDC), 30 deg PMID:30377286
- CBK1: null, haploid, large-scale survey, synthetic complete medium (SDC), 30 deg PMID:30377286
- CAALFM_C402880CA: null, haploid, large-scale survey, synthetic complete medium (SDC), 30 deg PMID:30377286
- RPS3: null, haploid, large-scale survey, synthetic complete medium (SDC), 30 deg PMID:30377286
- SNF1: null, homozygous diploid, classical genetics, homozygous null mutant strain could not be recovered, suggesting that the gene is essential under th PMID:9393775; null, haploid, large-scale survey, synthetic complete medium (SDC), 30 deg PMID:30377286
- CAALFM_C103630WA: null, haploid, large-scale survey, synthetic complete medium (SDC), 30 deg PMID:30377286
- GUP1: null, haploid, large-scale survey, synthetic complete medium (SDC), 30 deg PMID:30377286
- RPC53 (DNA-directed RNA polymerase III subunit): null, haploid, large-scale survey, synthetic complete medium (SDC), 30 deg PMID:30377286
- TIM9: null, haploid, large-scale survey, synthetic complete medium (SDC), 30 deg PMID:30377286
- BRF1: null, haploid, large-scale survey, synthetic complete medium (SDC), 30 deg PMID:30377286
- RAM2: null, haploid, large-scale survey, synthetic complete medium (SDC), 30 deg PMID:30377286; repressible, heterozygous diploid, classical genetics PMID:16607011; null, homozygous diploid, classical genetics, homozygous null mutant strain could not be recovered, suggesting that the gene is essential under th PMID:12576598; 1 more
- CAALFM_C502280CA: null, haploid, large-scale survey, synthetic complete medium (SDC), 30 deg PMID:30377286
- CNS1: null, haploid, large-scale survey, synthetic complete medium (SDC), 30 deg PMID:30377286
- EXM2: null, haploid, large-scale survey, synthetic complete medium (SDC), 30 deg PMID:30377286; repressible, heterozygous diploid, large-scale survey PMID:38980041
- ADE4: null, haploid, large-scale survey, synthetic complete medium (SDC), 30 deg PMID:30377286
- MGM101: null, haploid, large-scale survey, synthetic complete medium (SDC), 30 deg PMID:30377286
- GOA1: null, homozygous diploid, systematic mutation set, homozygous null mutant strain could not be recovered, suggesting that the gene is essential under th PMID:12524333
- TOM70: null, haploid, large-scale survey, synthetic complete medium (SDC), 30 deg PMID:30377286
- BST1: null, haploid, large-scale survey, synthetic complete medium (SDC), 30 deg PMID:30377286
- CDC13: null, haploid, large-scale survey, synthetic complete medium (SDC), 30 deg PMID:30377286; null, homozygous diploid, classical genetics, failure to obtain homozygous null mutants indicates the gene is essential PMID:20008938
- ESP1: null, haploid, large-scale survey, synthetic complete medium (SDC), 30 deg PMID:30377286
- CAALFM_C504720CA (GTP cyclohydrolase I): null, haploid, large-scale survey, synthetic complete medium (SDC), 30 deg PMID:30377286
- GPI15: null, haploid, large-scale survey, synthetic complete medium (SDC), 30 deg PMID:30377286
- CAALFM_C201440CA: null, haploid, large-scale survey, synthetic complete medium (SDC), 30 deg PMID:30377286
- CAALFM_C104280CA: null, haploid, large-scale survey, synthetic complete medium (SDC), 30 deg PMID:30377286
- RPL42: repressible, homozygous diploid, large-scale survey, under repressive conditions PMID:34764269; null, haploid, large-scale survey, synthetic complete medium (SDC), 30 deg PMID:30377286
- SIT4: null, haploid, large-scale survey, synthetic complete medium (SDC), 30 deg PMID:30377286
- CAALFM_CR07660CA: null, haploid, large-scale survey, synthetic complete medium (SDC), 30 deg PMID:30377286
- CAALFM_C700210CA: null, haploid, large-scale survey, synthetic complete medium (SDC), 30 deg PMID:30377286
- CAALFM_C112760WA: null, haploid, large-scale survey, synthetic complete medium (SDC), 30 deg PMID:30377286
- CAALFM_C113030CA: null, haploid, large-scale survey, synthetic complete medium (SDC), 30 deg PMID:30377286
- GAR1: null, haploid, large-scale survey, synthetic complete medium (SDC), 30 deg PMID:30377286
- PRP11: repressible, heterozygous diploid, large-scale survey PMID:38980041; null, haploid, large-scale survey, synthetic complete medium (SDC), 30 deg PMID:30377286
- REG1: repressible, homozygous diploid, large-scale survey, under repressive conditions PMID:34764269; null, haploid, large-scale survey, synthetic complete medium (SDC), 30 deg PMID:30377286
- ERV1: null, haploid, large-scale survey, synthetic complete medium (SDC), 30 deg PMID:30377286
- SPB1: null, haploid, large-scale survey, synthetic complete medium (SDC), 30 deg PMID:30377286
- CAALFM_C209680WA: null, haploid, large-scale survey, synthetic complete medium (SDC), 30 deg PMID:30377286
- CAS4: null, homozygous diploid, classical genetics, homozygous null mutant strain could not be recovered, suggesting that the gene is essential under th PMID:16552442; null, haploid, large-scale survey, synthetic complete medium (SDC), 30 deg PMID:30377286
- CAALFM_C306700CA: null, haploid, large-scale survey, synthetic complete medium (SDC), 30 deg PMID:30377286
- CEM1: null, homozygous diploid, systematic mutation set, homozygous null mutant strain could not be recovered, suggesting that the gene is essential under th PMID:12524333
- POB3: null, haploid, large-scale survey, synthetic complete medium (SDC), 30 deg PMID:30377286
- CAALFM_CR04020CA (centrin): null, haploid, large-scale survey, synthetic complete medium (SDC), 30 deg PMID:30377286
- CAALFM_CR03110WA: null, haploid, large-scale survey, synthetic complete medium (SDC), 30 deg PMID:30377286
- PSD1: null, haploid, large-scale survey, synthetic complete medium (SDC), 30 deg PMID:30377286
- SAC1: null, haploid, large-scale survey, synthetic complete medium (SDC), 30 deg PMID:30377286
- ERG7: null, haploid, large-scale survey, synthetic complete medium (SDC), 30 deg PMID:30377286
- ERG10 (acetyl-CoA C-acetyltransferase): null, haploid, large-scale survey, synthetic complete medium (SDC), 30 deg PMID:30377286
- ERG11: null, haploid, large-scale survey, synthetic complete medium (SDC), 30 deg PMID:30377286
- PRP39: null, haploid, large-scale survey, synthetic complete medium (SDC), 30 deg PMID:30377286; repressible, homozygous diploid, large-scale survey, under repressive conditions PMID:34764269
- DPB2: null, haploid, large-scale survey, synthetic complete medium (SDC), 30 deg PMID:30377286; repressible, heterozygous diploid, classical genetics PMID:10953084; repressible, heterozygous diploid, large-scale survey, one allele is deleted and the other is placed under repressible Tet promoter PMID:14507372
- CAALFM_C500920WA: null, haploid, large-scale survey, synthetic complete medium (SDC), 30 deg PMID:30377286
- CAALFM_C301800CA: null, haploid, large-scale survey, synthetic complete medium (SDC), 30 deg PMID:30377286
- CAALFM_C505340WA: null, haploid, large-scale survey, synthetic complete medium (SDC), 30 deg PMID:30377286
- CAALFM_C307170CA: null, haploid, large-scale survey, synthetic complete medium (SDC), 30 deg PMID:30377286
- UTP5: null, haploid, large-scale survey, synthetic complete medium (SDC), 30 deg PMID:30377286
- SUI1: null, haploid, large-scale survey, synthetic complete medium (SDC), 30 deg PMID:30377286
- HCA4: null, haploid, large-scale survey, synthetic complete medium (SDC), 30 deg PMID:30377286
- CAALFM_C404600CA: null, haploid, large-scale survey, synthetic complete medium (SDC), 30 deg PMID:30377286
- NBN1: null, haploid, large-scale survey, synthetic complete medium (SDC), 30 deg PMID:30377286
- RHO3 (Rho family GTPase): null, homozygous diploid, classical genetics, homozygous null mutant strain could not be recovered, suggesting that the gene is essential under th PMID:17351079
- FOL3: null, haploid, large-scale survey, synthetic complete medium (SDC), 30 deg PMID:30377286
- CAALFM_CR10530WA: null, haploid, large-scale survey, synthetic complete medium (SDC), 30 deg PMID:30377286
- ADO1: null, haploid, large-scale survey, synthetic complete medium (SDC), 30 deg PMID:30377286
- CAALFM_C700380WA (uncharacterized protein): null, haploid, large-scale survey, synthetic complete medium (SDC), 30 deg PMID:30377286
- VAS1: null, haploid, large-scale survey, synthetic complete medium (SDC), 30 deg PMID:30377286
- PRO3: null, haploid, large-scale survey, synthetic complete medium (SDC), 30 deg PMID:30377286
- CDC45: null, haploid, large-scale survey, synthetic complete medium (SDC), 30 deg PMID:30377286
- QCR7: null, haploid, large-scale survey, synthetic complete medium (SDC), 30 deg PMID:30377286
- MSS51: null, haploid, large-scale survey, synthetic complete medium (SDC), 30 deg PMID:30377286
- CAALFM_C500050WA: null, haploid, large-scale survey, synthetic complete medium (SDC), 30 deg PMID:30377286
- ALS2: null, homozygous diploid, classical genetics, homozygous null mutant strain could not be recovered, suggesting that the gene is essential under th PMID:15870470
- IPI1: null, haploid, large-scale survey, synthetic complete medium (SDC), 30 deg PMID:30377286
- NSA1: repressible, homozygous diploid, large-scale survey, under repressive conditions PMID:34764269; null, haploid, large-scale survey, synthetic complete medium (SDC), 30 deg PMID:30377286
- DSL1: null, haploid, large-scale survey, synthetic complete medium (SDC), 30 deg PMID:30377286
- MDM10: null, haploid, large-scale survey, synthetic complete medium (SDC), 30 deg PMID:30377286
- GIN4: null, haploid, large-scale survey, synthetic complete medium (SDC), 30 deg PMID:30377286
- PES1: null, haploid, large-scale survey, synthetic complete medium (SDC), 30 deg PMID:30377286; repressible, heterozygous diploid, classical genetics, repressing conditions (shift from maltose to glucose) PMID:30131358
- PET9 (ADP/ATP carrier protein): null, haploid, large-scale survey, synthetic complete medium (SDC), 30 deg PMID:30377286
- CAALFM_CR08590WA: null, haploid, large-scale survey, synthetic complete medium (SDC), 30 deg PMID:30377286
- NFU1: null, haploid, large-scale survey, synthetic complete medium (SDC), 30 deg PMID:30377286
- CLB2: null, haploid, large-scale survey, synthetic complete medium (SDC), 30 deg PMID:30377286; null, homozygous diploid, classical genetics, homozygous null mutant strain could not be recovered, suggesting that the gene is essential under th PMID:15888543; repressible, heterozygous diploid, classical genetics, cell-cycle arrest in late anaphase/telophase as elongated filamentous, dinucleate cells with polariz PMID:15888543; 1 more
- CAALFM_C202310WA: null, haploid, large-scale survey, synthetic complete medium (SDC), 30 deg PMID:30377286
- MRPS9: null, haploid, large-scale survey, synthetic complete medium (SDC), 30 deg PMID:30377286
- CAALFM_C301560WA: null, haploid, large-scale survey, synthetic complete medium (SDC), 30 deg PMID:30377286
- STU2: null, haploid, large-scale survey, synthetic complete medium (SDC), 30 deg PMID:30377286
- NPL4: null, haploid, large-scale survey, synthetic complete medium (SDC), 30 deg PMID:30377286
- CAALFM_C402460WA: null, haploid, large-scale survey, synthetic complete medium (SDC), 30 deg PMID:30377286
- RPS19A: repressible, homozygous diploid, large-scale survey, under repressive conditions PMID:34764269; null, haploid, large-scale survey, synthetic complete medium (SDC), 30 deg PMID:30377286
- CAALFM_C504530WA: null, haploid, large-scale survey, synthetic complete medium (SDC), 30 deg PMID:30377286
- CAALFM_C210120WA: null, haploid, large-scale survey, synthetic complete medium (SDC), 30 deg PMID:30377286
- CAALFM_C112670CA (U4/U6-U5 snRNP complex subunit): null, haploid, large-scale survey, synthetic complete medium (SDC), 30 deg PMID:30377286
- CAALFM_C407060WA: null, haploid, large-scale survey, synthetic complete medium (SDC), 30 deg PMID:30377286
- CAALFM_C300660WA: null, haploid, large-scale survey, synthetic complete medium (SDC), 30 deg PMID:30377286
- LCB2: null, haploid, large-scale survey, synthetic complete medium (SDC), 30 deg PMID:30377286
- CAALFM_CR01370CA (mitochondrial 37S ribosomal protein uS15m): null, haploid, large-scale survey, synthetic complete medium (SDC), 30 deg PMID:30377286
- ARO7: null, haploid, large-scale survey, synthetic complete medium (SDC), 30 deg PMID:30377286
- TAF8: null, haploid, large-scale survey, synthetic complete medium (SDC), 30 deg PMID:30377286
- SAM2: repressible, homozygous diploid, large-scale survey, under repressive conditions PMID:34764269; null, haploid, large-scale survey, synthetic complete medium (SDC), 30 deg PMID:30377286
- OST1: null, haploid, large-scale survey, synthetic complete medium (SDC), 30 deg PMID:30377286
- SSU72 (RNA polymerase II subunit A C-terminal domain phosphatase): null, haploid, large-scale survey, synthetic complete medium (SDC), 30 deg PMID:30377286
- RPT1: null, haploid, large-scale survey, synthetic complete medium (SDC), 30 deg PMID:30377286
- CRK1: null, haploid, large-scale survey, synthetic complete medium (SDC), 30 deg PMID:30377286
- PMM1: null, haploid, large-scale survey, synthetic complete medium (SDC), 30 deg PMID:30377286
- CAALFM_C400250WA: null, haploid, large-scale survey, synthetic complete medium (SDC), 30 deg PMID:30377286
- CAALFM_CR09240CA: null, haploid, large-scale survey, synthetic complete medium (SDC), 30 deg PMID:30377286
- CAALFM_C202540WA: null, haploid, large-scale survey, synthetic complete medium (SDC), 30 deg PMID:30377286
- CAALFM_C302690CA (dolichol kinase): null, haploid, large-scale survey, synthetic complete medium (SDC), 30 deg PMID:30377286
- TIF35: null, haploid, large-scale survey, synthetic complete medium (SDC), 30 deg PMID:30377286
- CAALFM_CR09740WA: null, haploid, large-scale survey, synthetic complete medium (SDC), 30 deg PMID:30377286
- RPC31: null, haploid, large-scale survey, synthetic complete medium (SDC), 30 deg PMID:30377286
- CAALFM_C503120WA: null, haploid, large-scale survey, synthetic complete medium (SDC), 30 deg PMID:30377286
- TAF3: null, haploid, large-scale survey, synthetic complete medium (SDC), 30 deg PMID:30377286
- CHL4: null, haploid, large-scale survey, synthetic complete medium (SDC), 30 deg PMID:30377286
- VPS20: null, haploid, large-scale survey, synthetic complete medium (SDC), 30 deg PMID:30377286
- SEC18: null, haploid, large-scale survey, synthetic complete medium (SDC), 30 deg PMID:30377286
- RRN11: null, homozygous diploid, systematic mutation set, homozygous null mutant strain could not be recovered, suggesting that the gene is essential under th PMID:15964282; null, haploid, large-scale survey, synthetic complete medium (SDC), 30 deg PMID:30377286
- CAALFM_C701880CA: null, haploid, large-scale survey, synthetic complete medium (SDC), 30 deg PMID:30377286
- CAALFM_C200640WA: null, homozygous diploid, systematic mutation set, homozygous null mutant strain could not be recovered, suggesting that the gene is essential under th PMID:15964282
- MDJ1: null, haploid, large-scale survey, synthetic complete medium (SDC), 30 deg PMID:30377286
- TIM44: null, haploid, large-scale survey, synthetic complete medium (SDC), 30 deg PMID:30377286
- PRP24: null, haploid, large-scale survey, synthetic complete medium (SDC), 30 deg PMID:30377286; repressible, heterozygous diploid, large-scale survey PMID:38980041
- SID1: null, homozygous diploid, classical genetics PMID:42013161; null, haploid, large-scale survey, synthetic complete medium (SDC), 30 deg PMID:30377286; reduction of function, homozygous diploid, classical genetics, kinase activity is required for viability PMID:42013161
- CAALFM_C104490WA: null, haploid, large-scale survey, synthetic complete medium (SDC), 30 deg PMID:30377286
- CYB5 (Cyb5p): null, haploid, large-scale survey, synthetic complete medium (SDC), 30 deg PMID:30377286
- DPS1-1 (aspartate--tRNA ligase): null, haploid, large-scale survey, synthetic complete medium (SDC), 30 deg PMID:30377286
- RIO1: null, haploid, large-scale survey, synthetic complete medium (SDC), 30 deg PMID:30377286
- CAALFM_CR10190CA: null, haploid, large-scale survey, synthetic complete medium (SDC), 30 deg PMID:30377286
- RPA34 (DNA-directed RNA polymerase I subunit): null, haploid, large-scale survey, synthetic complete medium (SDC), 30 deg PMID:30377286
- CAALFM_C208060WA (uncharacterized protein): null, haploid, large-scale survey, synthetic complete medium (SDC), 30 deg PMID:30377286
- ZUO1: null, haploid, large-scale survey, synthetic complete medium (SDC), 30 deg PMID:30377286; null, homozygous diploid, systematic mutation set, homozygous null mutant strain could not be recovered, suggesting that the gene is essential under th PMID:12524333
- SEC27: null, haploid, large-scale survey, synthetic complete medium (SDC), 30 deg PMID:30377286
- BUD23: null, haploid, large-scale survey, synthetic complete medium (SDC), 30 deg PMID:30377286
- CYK3: null, homozygous diploid, classical genetics PMID:20383711; null, haploid, large-scale survey, synthetic complete medium (SDC), 30 deg PMID:30377286
- PSE1: null, haploid, large-scale survey, synthetic complete medium (SDC), 30 deg PMID:30377286
- CAALFM_C208320CA: null, haploid, large-scale survey, synthetic complete medium (SDC), 30 deg PMID:30377286
- OLE1 (stearoyl-CoA 9-desaturase): null, haploid, large-scale survey, synthetic complete medium (SDC), 30 deg PMID:30377286; null, homozygous diploid, classical genetics PMID:15184585
- RPC11 (DNA-directed RNA polymerase III core subunit): null, haploid, large-scale survey, synthetic complete medium (SDC), 30 deg PMID:30377286
- CAALFM_C202120WA: null, haploid, large-scale survey, synthetic complete medium (SDC), 30 deg PMID:30377286
- MRPL4: null, haploid, large-scale survey, synthetic complete medium (SDC), 30 deg PMID:30377286

Identifier: APO:0000112
Parent terms: is a essentiality
